# PI(16:0/20:0)

Organism: Homo sapiens
Source: Harmonizome dataset HMDB Metabolites of Enzymes
Set type: metabolite
Association: protein-metabolite associations by manual literature curation
Measurement: association by literature curation

Genes (80):
- ACAP1 (ArfGAP with coiled-coil, ankyrin repeat and PH domains 1)
- ASAP1 (ArfGAP with SH3 domain, ankyrin repeat and PH domain 1)
- ATP10A (ATPase phospholipid transporting 10A (putative))
- ATP10B (ATPase phospholipid transporting 10B (putative))
- ATP10D (ATPase phospholipid transporting 10D (putative))
- ATP11A (ATPase phospholipid transporting 11A)
- ATP11B (ATPase phospholipid transporting 11B (putative))
- ATP11C (ATPase phospholipid transporting 11C (ATP11C blood group))
- ATP8A1 (ATPase phospholipid transporting 8A1)
- ATP8A2 (ATPase phospholipid transporting 8A2)
- ATP8B1 (ATPase phospholipid transporting 8B1)
- ATP8B2 (ATPase phospholipid transporting 8B2)
- ATP8B3 (ATPase phospholipid transporting 8B3)
- ATP8B4 (ATPase phospholipid transporting 8B4 (putative))
- ATP9A (ATPase phospholipid transporting 9A)
- CAVIN2 (caveolae associated protein 2)
- INPP5D (inositol polyphosphate-5-phosphatase D)
- INPPL1 (inositol polyphosphate phosphatase like 1)
- PIGA (phosphatidylinositol glycan anchor biosynthesis class A)
- PIGB (phosphatidylinositol glycan anchor biosynthesis class B)
- PIGC (phosphatidylinositol glycan anchor biosynthesis class C)
- PIGF (phosphatidylinositol glycan anchor biosynthesis class F)
- PIGG (phosphatidylinositol glycan anchor biosynthesis class G (EMM blood group))
- PIGH (phosphatidylinositol glycan anchor biosynthesis class H)
- PIGL (phosphatidylinositol glycan anchor biosynthesis class L)
- PIGM (phosphatidylinositol glycan anchor biosynthesis class M)
- PIGN (phosphatidylinositol glycan anchor biosynthesis class N)
- PIGO (phosphatidylinositol glycan anchor biosynthesis class O)
- PIGQ (phosphatidylinositol glycan anchor biosynthesis class Q)
- PIGS (phosphatidylinositol glycan anchor biosynthesis class S)
- PIGT (phosphatidylinositol glycan anchor biosynthesis class T)
- PIGU (phosphatidylinositol glycan anchor biosynthesis class U)
- PIGV (phosphatidylinositol glycan anchor biosynthesis class V)
- PIGW (phosphatidylinositol glycan anchor biosynthesis class W)
- PIGX (phosphatidylinositol glycan anchor biosynthesis class X)
- PIGY (phosphatidylinositol glycan anchor biosynthesis class Y)
- PIGZ (phosphatidylinositol glycan anchor biosynthesis class Z (Gwada blood group))
- PIK3C3 (phosphatidylinositol 3-kinase catalytic subunit type 3)
- PIK3CA (phosphatidylinositol-4,5-bisphosphate 3-kinase catalytic subunit alpha)
- PIK3CB (phosphatidylinositol-4,5-bisphosphate 3-kinase catalytic subunit beta)
- PIK3CD (phosphatidylinositol-4,5-bisphosphate 3-kinase catalytic subunit delta)
- PIK3CG (phosphatidylinositol-4,5-bisphosphate 3-kinase catalytic subunit gamma)
- PIP4P1 (phosphatidylinositol-4,5-bisphosphate 4-phosphatase 1)
- PIP4P2 (phosphatidylinositol-4,5-bisphosphate 4-phosphatase 2)
- PISD (phosphatidylserine decarboxylase)
- PITPNA (phosphatidylinositol transfer protein alpha)
- PITPNB (phosphatidylinositol transfer protein beta)
- PITPNC1 (phosphatidylinositol transfer protein cytoplasmic 1)
- PITPNM1 (phosphatidylinositol transfer protein membrane associated 1)
- PITPNM2 (phosphatidylinositol transfer protein membrane associated 2)
- PITPNM3 (PITPNM family member 3)
- PLA1A (phospholipase A1 member A)
- PLCB1 (phospholipase C beta 1)
- PLCB2 (phospholipase C beta 2)
- PLCB3 (phospholipase C beta 3)
- PLCB4 (phospholipase C beta 4)
- PLCD1 (phospholipase C delta 1)
- PLCD3 (phospholipase C delta 3)
- PLCD4 (phospholipase C delta 4)
- PLCE1 (phospholipase C epsilon 1)
- PLCG1 (phospholipase C gamma 1)
- PLCG2 (phospholipase C gamma 2)
- PLCH1 (phospholipase C eta 1)
- PLCH2 (phospholipase C eta 2)
- PLCXD1 (phosphatidylinositol specific phospholipase C X domain containing 1)
- PLCXD2 (phosphatidylinositol specific phospholipase C X domain containing 2)
- PLCXD3 (phosphatidylinositol specific phospholipase C X domain containing 3)
- PLCZ1 (phospholipase C zeta 1)
- PLEKHA8 (pleckstrin homology domain containing A8)
- PLSCR1 (phospholipid scramblase 1)
- PLSCR2 (phospholipid scramblase 2)
- PLSCR3 (phospholipid scramblase 3)
- PLSCR4 (phospholipid scramblase 4)
- PLSCR5 (phospholipid scramblase family member 5)
- PLTP (phospholipid transfer protein)
- PREX1 (phosphatidylinositol-3,4,5-trisphosphate dependent Rac exchange factor 1)
- PTDSS1 (phosphatidylserine synthase 1)
- PTDSS2 (phosphatidylserine synthase 2)
- PTEN (phosphatase and tensin homolog)
- TPTE2 (transmembrane phosphoinositide 3-phosphatase and tensin homolog 2)

Link: http://www.hmdb.ca/metabolites/HMDB09785
